Organism: Homo sapiens
Source: Probes & Drugs

Targets (4):
- MURD: covalent
- MURB: covalent
- MURE: covalent
- CAVIN4 (caveolae associated protein 4): covalent

Compound: PD138943
